Organism: Homo sapiens
Source: Harmonizome dataset TargetScan Predicted Conserved microRNA Targets
Set type: microRNA
Association: target gene-microRNA associations predicted using conserved miRNA seed sequences
Measurement: association by computational motif search

Genes (8):
- ADGRL1 (adhesion G protein-coupled receptor L1)
- GALNTL6 (polypeptide N-acetylgalactosaminyltransferase like 6)
- ZFP36 (ZFP36 zinc finger CCCH-type)
- STX1B (syntaxin 1B)
- ERBB4 (erb-b2 receptor tyrosine kinase 4)
- MEF2C (myocyte enhancer factor 2C)
- CTIF (cap binding complex dependent translation initiation factor)
- SZRD1 (SUZ RNA binding domain containing 1)

Gene set: hsa-miR-551b
Link: http://www.targetscan.org/cgi-bin/targetscan/vert_70/targetscan.cgi?mirg=hsa-miR-551b
